Organism: Homo sapiens
Source: Human Phenotype Ontology gene annotations

Genes with this phenotype in their diseases (146):
- ABCA12 (ATP binding cassette subfamily A member 12): autosomal recessive congenital ichthyosis 4B (OMIM:242500)
- ABHD5 (abhydrolase domain containing 5, lysophosphatidic acid acyltransferase): Dorfman-Chanarin disease (OMIM:275630)
- ACBD6 (acyl-CoA binding domain containing 6): neurodevelopmental disorder with progressive movement abnormalities (OMIM:620785, 16/35)
- ADAMTS2 (ADAM metallopeptidase with thrombospondin type 1 motif 2): Ehlers-Danlos syndrome, dermatosparaxis type (OMIM:225410)
- ADNP (activity dependent neuroprotector homeobox): ADNP-related multiple congenital anomalies - intellectual disability - autism spectrum disorder (OMIM:615873, 25/55)
- AHDC1 (AT-hook DNA binding motif containing 1): AHDC1-related intellectual disability - obstructive sleep apnea - mild dysmorphism syndrome (OMIM:615829, 1/5)
- ALOX12B (arachidonate 12-lipoxygenase, 12R type): autosomal recessive congenital ichthyosis 2 (OMIM:242100, 1/2)
- ALOXE3 (arachidonate epidermal lipoxygenase 3): autosomal recessive congenital ichthyosis 2 (OMIM:242100, 1/2)
- ANTXR1 (ANTXR cell adhesion molecule 1): GAPO syndrome (ORPHA:2067, very frequent)
- ASXL3 (ASXL transcriptional regulator 3): Bainbridge-Ropers syndrome (OMIM:615485); Bainbridge-Ropers syndrome (ORPHA:352577, occasional)
- ATRX (ATRX chromatin remodeler): X-linked alpha-thalassemia-intellectual disability syndrome (ORPHA:847, frequent)
- ATXN7L3 (ataxin 7 like 3): Harel-Tora neurodevelopmental syndrome (OMIM:621377, 1/9)
- BAZ1B (bromodomain adjacent to zinc finger domain 1B): Williams syndrome (ORPHA:904, very frequent)
- BCAS3 (BCAS3 microtubule associated cell migration factor): Hengel-Maroofian-Schols syndrome (OMIM:619641, 14/15)
- BCL11A (BCL11 transcription factor A): 2p15p16.1 microdeletion syndrome (ORPHA:261349, very frequent); Dias-Logan syndrome (OMIM:617101, 6/8)
- BDNF (brain derived neurotrophic factor): WAGR syndrome (ORPHA:893, frequent)
- BMP2 (bone morphogenetic protein 2): short stature, facial dysmorphism, and skeletal anomalies with or without cardiac anomalies 1 (OMIM:617877, 2/7)
- BUD23 (BUD23 rRNA methyltransferase and ribosome maturation factor): Williams syndrome (ORPHA:904, very frequent)
- CCDC8 (coiled-coil domain containing 8 subunit of 3M complex): 3M syndrome (ORPHA:2616, very frequent)
- CDH11 (cadherin 11): Teebi hypertelorism syndrome 2 (OMIM:619736, 7/19)
- CDKL5 (cyclin dependent kinase like 5): CDKL5-deficiency disorder (ORPHA:505652, frequent)
- CHAMP1 (chromosome alignment maintaining phosphoprotein 1): neurodevelopmental disorder with hypotonia, impaired language, and dysmorphic features (OMIM:616579, 5/5)
- CHN1 (chimerin 1): Duane retraction syndrome (ORPHA:233, occasional)
- CLIC2 (CLIC family member 2): X-linked intellectual disability-cardiomegaly-congestive heart failure syndrome (ORPHA:324410, occasional)
- CLIP2 (CAP-Gly domain containing linker protein 2): Williams syndrome (ORPHA:904, very frequent)
- CUL7 (cullin 7): 3M syndrome (ORPHA:2616, very frequent)
- DENND5A (DENN domain containing 5A): developmental and epileptic encephalopathy, 49 (OMIM:617281, 3/3)
- DHX30 (DExH-box helicase 30): neurodevelopmental disorder with severe motor impairment and absent language (OMIM:617804, 2/12)
- DNAJC30 (DnaJ heat shock protein family (Hsp40) member C30): Williams syndrome (ORPHA:904, very frequent)
- DOCK7 (dedicator of cytokinesis 7): Early-onset epileptic encephalopathy-cortical blindness-intellectual disability-facial dysmorphism syndrome (ORPHA:411986, occasional); developmental and epileptic encephalopathy, 23 (OMIM:615859, 1/3)
- DRG1 (developmentally regulated GTP binding protein 1): Tan-Almurshedi syndrome (OMIM:620641, 3/4)
- EDA (ectodysplasin A): X-linked hypohidrotic ectodermal dysplasia (OMIM:305100); X-linked hypohidrotic ectodermal dysplasia (ORPHA:181, very frequent)
- EDA2R (ectodysplasin A2 receptor): X-linked hypohidrotic ectodermal dysplasia (ORPHA:181, very frequent)
- EDAR (ectodysplasin A receptor): ectodermal dysplasia 10B, hypohidrotic/hair/tooth type, autosomal recessive (OMIM:224900)
- EDARADD (EDAR associated via death domain): ectodermal dysplasia 11A, hypohidrotic/hair/tooth type, autosomal dominant (OMIM:614940); ectodermal dysplasia 11B, hypohidrotic/hair/tooth type, autosomal recessive (OMIM:614941); ectodermal dysplasia 10B, hypohidrotic/hair/tooth type, autosomal recessive (OMIM:224900)
- EDNRA (endothelin receptor type A): mandibulofacial dysostosis with alopecia (OMIM:616367, 3/4)
- EEF1A2 (eukaryotic translation elongation factor 1 alpha 2): autosomal dominant intellectual developmental disorder 38 (OMIM:616393, 2/2)
- EHMT1 (euchromatic histone lysine methyltransferase 1): Kleefstra syndrome due to 9q34 microdeletion (ORPHA:96147, very frequent); Kleefstra syndrome 1 (OMIM:610253, frequent)
- EIF4H (eukaryotic translation initiation factor 4H): Williams syndrome (ORPHA:904, very frequent)
- ELFN1 (extracellular leucine rich repeat and fibronectin type III domain containing 1): Dursun-Ozgul neurodevelopmental syndrome (OMIM:621344, 1/1)
- ELN (elastin): Williams syndrome (ORPHA:904, very frequent)
- ERCC1 (ERCC excision repair 1, endonuclease non-catalytic subunit): COFS syndrome (ORPHA:1466, very frequent)
- ERCC2 (ERCC excision repair 2, TFIIH core complex helicase subunit): COFS syndrome (ORPHA:1466, very frequent)
- ERCC5 (ERCC excision repair 5, endonuclease): COFS syndrome (ORPHA:1466, very frequent)
- ERCC6 (ERCC excision repair 6, chromatin remodeling factor): COFS syndrome (ORPHA:1466, very frequent)
- ESAM (endothelial cell adhesion molecule): neurodevelopmental disorder with intracranial hemorrhage, seizures, and spasticity (OMIM:620371, 2/2)
- FBXL4 (F-box and leucine rich repeat protein 4): mitochondrial DNA depletion syndrome 13 (OMIM:615471)
- FBXO11 (F-box protein 11): intellectual developmental disorder with dysmorphic facies and behavioral abnormalities (OMIM:618089, 1/20)
- FGD1 (FYVE, RhoGEF and PH domain containing 1): Aarskog-Scott syndrome (ORPHA:915, very frequent)
- FHL1 (four and a half LIM domains 1): Uruguay faciocardiomusculoskeletal syndrome (OMIM:300280, 3/3)
- FKBP6 (FKBP prolyl isomerase family member 6 (inactive)): Williams syndrome (ORPHA:904, very frequent)
- FOXC1 (forkhead box C1): Axenfeld-Rieger syndrome (ORPHA:782, frequent)
- FOXG1 (forkhead box G1): FOXG1 syndrome due to 14q12 microdeletion (ORPHA:261144, very frequent)
- FRMD4A (FERM domain containing 4A): severe intellectual disability-corpus callosum agenesis-facial dysmorphism-cerebellar ataxia syndrome (OMIM:616819)
- GBA1 (glucosylceramidase beta 1): Gaucher disease perinatal lethal (OMIM:608013)
- GON4L (gon-4 like): Li-Takada-Miyake syndrome (OMIM:621212, 1/1)
- GTF2I (general transcription factor IIi): Williams syndrome (ORPHA:904, very frequent)
- GTF2IRD1 (GTF2I repeat domain containing 1): Williams syndrome (ORPHA:904, very frequent)
- GTF2IRD2 (GTF2I repeat domain containing 2): Williams syndrome (ORPHA:904, very frequent)
- H3-3A (H3.3 histone A): Bryant-Li-Bhoj neurodevelopmental syndrome 1 (OMIM:619720, 2/33)
- HGSNAT (heparan-alpha-glucosaminide N-acetyltransferase): mucopolysaccharidosis type 3C (OMIM:252930)
- HRAS (HRas proto-oncogene, GTPase): large congenital melanocytic nevus (OMIM:137550)
- HSPG2 (heparan sulfate proteoglycan 2): Schwartz-Jampel syndrome (ORPHA:800, very frequent)
- IDUA (alpha-L-iduronidase): Scheie syndrome (ORPHA:93474, frequent); Hurler syndrome (ORPHA:93473, frequent)
- IFT122 (intraflagellar transport 122): Cranioectodermal dysplasia (ORPHA:1515, frequent); cranioectodermal dysplasia 1 (OMIM:218330)
- IFT140 (intraflagellar transport 140): Cranioectodermal dysplasia 5 (OMIM:621180, 2/3)
- IFT43 (intraflagellar transport 43): Cranioectodermal dysplasia (ORPHA:1515, frequent); cranioectodermal dysplasia 3 (OMIM:614099, 1/2)
- IFT52 (intraflagellar transport 52): Cranioectodermal dysplasia (ORPHA:1515, frequent)
- IFT56 (intraflagellar transport 56): biliary, renal, neurologic, and skeletal syndrome (OMIM:619534, 1/6)
- IGF1R (insulin like growth factor 1 receptor): Growth delay due to insulin-like growth factor I resistance (ORPHA:73273, frequent)
- IRX5 (iroquois homeobox 5): craniofacial dysplasia - osteopenia syndrome (OMIM:611174, 2/2)
- KANSL1 (KAT8 regulatory NSL complex subunit 1): Koolen-de Vries syndrome (OMIM:610443, frequent)
- KCNH1 (potassium voltage-gated channel subfamily H member 1): Temple-Baraitser syndrome (ORPHA:420561, occasional)
- KCNMA1 (potassium calcium-activated channel subfamily M alpha 1): Liang-Wang syndrome (OMIM:618729, 2/4)
- KDM2B (lysine demethylase 2B): neurodevelopmental disorder with congenital cardiac defects and variable renal and ocular abnormalities (OMIM:621474, 1/8)
- KIFBP (kinesin family binding protein): Goldberg-Shprintzen syndrome (OMIM:609460)
- KMT2C (lysine methyltransferase 2C): Kleefstra syndrome 2 (OMIM:617768, 11/13)
- LIMK1 (LIM domain kinase 1): Williams syndrome (ORPHA:904, very frequent)
- MAFB (MAF bZIP transcription factor B): Duane retraction syndrome (ORPHA:233, occasional)
- MBD5 (methyl-CpG binding domain protein 5): 2q23.1 microdeletion syndrome (ORPHA:228402, frequent); intellectual developmental disorder, autosomal dominant 1 (OMIM:156200, 1/2)
- MCOLN1 (mucolipin TRP cation channel 1): Mucolipidosis type IV (ORPHA:578, occasional)
- MDH1 (malate dehydrogenase 1): developmental and epileptic encephalopathy, 88 (OMIM:618959)
- MECP2 (methyl-CpG binding protein 2): Proximal Xq28 duplication syndrome (ORPHA:1762, very frequent)
- MED12L (mediator complex subunit 12L): Nizon-Isidor syndrome (OMIM:618872, 1/7)
- MED13L (mediator complex subunit 13L): cardiac anomalies - developmental delay - facial dysmorphism syndrome (OMIM:616789)
- MED25 (mediator complex subunit 25): congenital cataract-microcephaly-nevus flammeus simplex-severe intellectual disability syndrome (OMIM:616449); Basel-Vanagaite-Smirin-Yosef syndrome (ORPHA:464738, frequent)
- METTL27 (methyltransferase like 27): Williams syndrome (ORPHA:904, very frequent)
- MGAT2 (alpha-1,6-mannosyl-glycoprotein 2-beta-N-acetylglucosaminyltransferase): MGAT2-congenital disorder of glycosylation (OMIM:212066)
- MSX1 (msh homeobox 1): Hypodontia-dysplasia of nails syndrome (ORPHA:2228, frequent)
- MYCN (MYCN proto-oncogene, bHLH transcription factor): Feingold syndrome type 1 (OMIM:164280)
- MYO18B (myosin XVIIIB): Klippel-Feil anomaly-myopathy-facial dysmorphism syndrome (OMIM:616549, 1/2)
- NCF1 (neutrophil cytosolic factor 1): Williams syndrome (ORPHA:904, very frequent)
- NFIX (nuclear factor I X): Malan overgrowth syndrome (OMIM:614753, 3/5)
- NRAS (NRAS proto-oncogene, GTPase): large congenital melanocytic nevus (OMIM:137550)
- OBSL1 (obscurin like cytoskeletal adaptor 1): 3M syndrome (ORPHA:2616, very frequent)
- OCRL (OCRL inositol polyphosphate-5-phosphatase): Oculocerebrorenal syndrome of Lowe (ORPHA:534, occasional)
- PACS2 (phosphofurin acidic cluster sorting protein 2): developmental and epileptic encephalopathy, 66 (OMIM:618067, 5/9)
- PAX6 (paired box 6): WAGR syndrome (ORPHA:893, frequent)
- PCDHGC4 (protocadherin gamma subfamily C, 4): neurodevelopmental disorder with poor growth and skeletal anomalies (OMIM:619880, 2/19)
- PIGL (phosphatidylinositol glycan anchor biosynthesis class L): CHIME syndrome (OMIM:280000, 1/2)
- PITX2 (paired like homeodomain 2): Axenfeld-Rieger syndrome (ORPHA:782, frequent)
- PLXND1 (plexin D1): Moebius syndrome (ORPHA:570, frequent)
- POGZ (pogo transposable element derived with ZNF domain): intellectual disability-microcephaly-strabismus-behavioral abnormalities syndrome (OMIM:616364, 13/19)
- POMGNT1 (protein O-linked mannose N-acetylglucosaminyltransferase 1 (beta 1,2-)): muscular dystrophy-dystroglycanopathy (congenital with brain and eye anomalies), type A3 (OMIM:253280, 2/2)
- PUS7 (pseudouridine synthase 7): intellectual developmental disorder with abnormal behavior, microcephaly, and short stature (OMIM:618342, 5/8)
- QRICH1 (glutamine rich 1): Ververi-Brady syndrome 1 (OMIM:617982, 1/3)
- RAB3GAP1 (RAB3 GTPase activating protein catalytic subunit 1): Cataract-intellectual disability-hypogonadism syndrome (ORPHA:1387, very frequent)
- RAB3GAP2 (RAB3 GTPase activating non-catalytic protein subunit 2): Cataract-intellectual disability-hypogonadism syndrome (ORPHA:1387, very frequent)
- RBMX (RNA binding motif protein X-linked): X-linked intellectual disability, Shashi type (ORPHA:85286, very frequent)
- REL (REL proto-oncogene, NF-kB subunit): 2p15p16.1 microdeletion syndrome (ORPHA:261349, very frequent)
- REV3L (REV3 like, DNA directed polymerase zeta catalytic subunit): Moebius syndrome (ORPHA:570, frequent)
- RFC2 (replication factor C subunit 2): Williams syndrome (ORPHA:904, very frequent)
- RNU2-2 (RNA, U2 small nuclear 2): developmental and epileptic encephalopathy 119 (OMIM:621304, 2/2)
- RPL10 (ribosomal protein L10): X-linked intellectual disability-cerebellar hypoplasia-spondylo-epiphyseal dysplasia syndrome (ORPHA:459070, occasional)
- RPS6KA3 (ribosomal protein S6 kinase A3): Coffin-Lowry syndrome (OMIM:303600); Symptomatic form of Coffin-Lowry syndrome in female carriers (ORPHA:276630, occasional); Coffin-Lowry syndrome (ORPHA:192, very frequent); 1 more
- SALL4 (spalt like transcription factor 4): Duane retraction syndrome (ORPHA:233, occasional)
- SCARF2 (scavenger receptor class F member 2): van den Ende-Gupta syndrome (OMIM:600920, 6/6); Van den Ende-Gupta syndrome (ORPHA:2460, very frequent)
- SLC25A24 (solute carrier family 25 member 24): Progeroid syndrome, Petty type (ORPHA:2963, very frequent); Fontaine progeroid syndrome (OMIM:612289)
- SMARCA2 (SWI/SNF related BAF chromatin remodeling complex subunit ATPase 2): Nicolaides-Baraitser syndrome (ORPHA:3051, very frequent); intellectual disability-sparse hair-brachydactyly syndrome (OMIM:601358)
- SMG9 (SMG9 nonsense mediated mRNA decay factor): heart and brain malformation syndrome (OMIM:616920, 1/2)
- SMS (spermine synthase): X-linked intellectual disability, Snyder type (ORPHA:3063, very rare)
- SNRPN (small nuclear ribonucleoprotein polypeptide N): Prader-Willi syndrome due to translocation (ORPHA:177907, occasional)
- SOX11 (SRY-box transcription factor 11): intellectual developmental disorder with microcephaly and with or without ocular malformations or hypogonadotropic hypogonadism (OMIM:615866, 2/2)
- SPECC1L (sperm antigen with calponin homology and coiled-coil domains 1 like): SPECC1L-related hypertelorism syndrome (ORPHA:1519, frequent)
- SRCAP (Snf2 related CREBBP activator protein): developmental delay, hypotonia, musculoskeletal defects, and behavioral abnormalities (OMIM:619595)
- STX1A (syntaxin 1A): Williams syndrome (ORPHA:904, very frequent)
- TAF4 (TATA-box binding protein associated factor 4): intellectual developmental disorder, autosomal dominant 73 (OMIM:620450, 1/1)
- TBC1D24 (TBC1 domain family member 24): DOORS syndrome (OMIM:220500)
- TBL1XR1 (TBL1X/Y related 1): Pierpont syndrome (ORPHA:487825, very frequent); Pierpont syndrome (OMIM:602342)
- TBL2 (transducin beta like 2): Williams syndrome (ORPHA:904, very frequent)
- TFAP2A (transcription factor AP-2 alpha): Branchio-oculo-facial syndrome (ORPHA:1297, very frequent)
- TFAP2B (transcription factor AP-2 beta): Char syndrome (ORPHA:46627, very frequent)
- TFE3 (transcription factor binding to IGHM enhancer 3): intellectual developmental disorder, X-linked, syndromic, with pigmentary mosaicism and coarse facies (OMIM:301066, 2/2)
- TGM1 (transglutaminase 1): autosomal recessive congenital ichthyosis 1 (OMIM:242300)
- TMEM147 (transmembrane protein 147): neurodevelopmental disorder with facial dysmorphism, absent language, and pseudo-pelger-huet anomaly (OMIM:620075, 2/22)
- TMEM270 (transmembrane protein 270): Williams syndrome (ORPHA:904, very frequent)
- TNPO2 (transportin 2): intellectual developmental disorder with hypotonia, impaired speech, and dysmorphic facies (OMIM:619556)
- UBAP2L (ubiquitin associated protein 2 like): neurodevelopmental disorder with impaired language, behavioral abnormalities, and dysmorphic facies (OMIM:620494, 2/2)
- UNC13A (unc-13 homolog A): intellectual developmental disorder with seizures and dysmorphic facies (OMIM:621457, 1/1)
- VPS37D (VPS37D subunit of ESCRT-I): Williams syndrome (ORPHA:904, very frequent)
- WDR19 (WD repeat domain 19): Cranioectodermal dysplasia (ORPHA:1515, frequent)
- WDR35 (WD repeat domain 35): cranioectodermal dysplasia 2 (OMIM:613610, 2/2); Cranioectodermal dysplasia (ORPHA:1515, frequent)
- WDR83OS (WD repeat domain 83 opposite strand): neurodevelopmental disorder with variable familial hypercholanemia (OMIM:621016, 9/14)
- WT1 (WT1 transcription factor): WAGR syndrome (ORPHA:893, frequent)
- XPO1 (exportin 1): 2p15p16.1 microdeletion syndrome (ORPHA:261349, very frequent)
- ZSWIM6 (zinc finger SWIM-type containing 6): neurodevelopmental disorder with movement abnormalities, abnormal gait, and autistic features (OMIM:617865)

Genes in whose patients this phenotype was looked for and not seen (1):
- RNU4-2 (RNA, U4 small nuclear 2): neurodevelopmental disorder with hypotonia, brain anomalies, distinctive facies, and absent language (OMIM:620851, 0/49)

Phenotype: Everted lower lip vermilion
An abnormal configuration of the lower lip such that it is turned outward i.e., everted, with the Inner aspect of the lower lip vermilion (normally opposing the teeth) being visible in a frontal view.
Identifier: HP:0000232
Synonyms: Drooping lower lip; Eclabium of lower lip; Everted lower lip; Everted prominent lower lip; Outward turned lower lip
Parent terms: is a Abnormal lower lip morphology; is a Eclabion
